# Adhesion G protein-coupled receptors, subfamily L (ADGRL)

Organism: Homo sapiens
Source: HGNC gene groups

Members (4):
ADGRL4, ADGRL1, ADGRL2, ADGRL3

Identifier: HGNC group 918
Parent terms: subgroup of Adhesion G protein-coupled receptors (ADGR)
